# Biosynthesis of specialized proresolving mediators (SPMs)

Organism: Rattus norvegicus
Source: Reactome, Enrichment Map gene sets
Note: members projected from human orthologs

Genes (21):
Alox12, Alox15, Alox5, Alox5ap, Cyp1a1, Cyp1a2, Cyp2c66, Cyp2d4, Cyp2e1, Cyp3a18, Cyp3a2, Cyp3a23-3a1, Cyp3a62, Cyp3a9, Ephx2, Gpx4, Gstm4, Hpgd, Lta4h, Ltc4s, Ptgs2

Identifier: R-RNO-9018678.1
